# SZ in medial temporal-occipital cortex

Organism: Homo sapiens
Source: Harmonizome dataset Allen Brain Atlas Prenatal Human Brain Tissue Gene Expression Profiles
Set type: tissue
Association: gene-tissue associations by differential expression of gene across tissues
Measurement: gene expression by microarray

High expression (1642):
S100Z, CCL21, STAP1, RASSF3, NRBF2, LILRA4, OR10C1, AMOT, ANAPC10, CDPF1, NSFP1, GHRL, KRT28, GABPB1-AS1, TMSB15B, MRPS18C, VSX1, ZNF746, DMAC2L, RPS29, EYA3, LSM5, RPL34, SLC35B2, RPL26,
TPRKB, TOMM5, SCP2D1-AS1, TMSB15A, USP15, MYCNOS, RPS15A, LINC00239, RPS23, C16orf90, SH3RF2, UCA1, FAM120AOS, CHD2, LOC283701, MGC27382, SP2, NAA80, SLC9A1, SF3B6, MRPL30, ZNF788P, TMEM256, RNU12-2P, PRG2,
NSMCE4A, RPL35, TSKS, GARIN2, APOBEC3H, KRABD2, NDUFAF7, KCND1, APOBEC2, KRTAP12-4, SERPINB10, ZNF484, HUNK, OR5I1, EMC6, SPTBN5, RBIS, PRAC1, PLVAP, LSM8, PADI6, RPS27, LYPLA2, H3C10, LOC730183,
SPRED3, TMA7, KLF3-AS1, LOC730098, FANCM, MGAT4D, HIGD2B, CNIH4, NDUFS5P2, SLC39A1, MAGEC1, AUTS2, THRSP, ABCA7, LINC00921, BPNT1, ABL1, ZNF660, KLF17P1, RPL7, RNA28S5, MESTIT1, TMEM181, TMBIM4, FMN1,
TMC5, INIP, KIR3DL3, CCR3, RPL22L1, TIMM8B, ZNF432, TLR10, ZNF71, FLJ37035, SPANXA2-OT1, MSRB1, NECTIN4, MBTD1, TRAPPC2, H2BC15, TLK2, RAI1, EEF1A1, C8orf58, ZNF443, FAM171B, H2AC4, PI4K2B, NDUFS5P7,
RBX1, ZNF292, MGC16275, SRCAP, MRPL47, RALGAPB, KCNAB3, MMP21, LARP7, CTNND1, CAVIN4, KRT8P41, CHMP4C, ZNF417, ZNF440, MTG1, SLIRP-OT1, CCDC17, TAS2R30, LOC100288908, MKRN3, SLC25A44, DPH3P1, ZBTB1, FAM170A,
SPAG9, MEIS2, TTC32, KRT8, DLG5, TOMM7, CALCOCO1, ATXN7, H2AC13, SARNP, ZNF33A, POM121L9P, FMO1, PCDHGB2, ATP6V1G1, ZKSCAN8, TRAPPC6A, WDR27, DPPA5, SCNN1D, AURKC, RPSA, TIFAB, RAD51C, EMC3-AS1,
ZNF140, LSM12, NUMA1, SNX12, SORD, OPN5, LRRC10B, ABCC4, RALGAPA2, FRMD4A, OTUD3, ZNF74, KCTD6, H1-5, PEX12, DNAJC15, LOC100132249, LOC729915, FEM1C, ARL5B, HMGB1, NME8, LOC646548, SNHG5, NUP43,
ZKSCAN2, PLAC9, GUCY1B2, RPS16, ZNF680, GAL3ST4, PUS3, DYNLT1, DYNAP, CSN1S1, ZNF257, ZNF576, CDK1, HES6, PEX11G, LOC100268168, RTL10, TOR2A, H2BC11, SLC37A4, LOC401131, CLRN1, HNRNPCL1, RGP1, ZBED3,
RPL17, RPL9, CASP3, FUNDC1, FAM133B, NDUFS5, DCANP1, ZNF320, H2AC11, RPS27L, APPBP2, RPS3A, LOC439933, ZCCHC10, CLCA1, KMT2D, ATE1, LOC554174, RAX2, H4C5, ANP32A-IT1, ZNF396, RPL32P3, CERCAM, DCAF16,
MMP23A, STXBP4, UBA6, PARP14, MACF1, SPART-AS1, RPLP2, NEXN-AS1, PDLIM2, H2AC21, TXN2, IVNS1ABP, METTL25, HSPE1P7, GPR39, SLC35D1, GPR108, FAM157A, SUZ12, SNRPG, RNF222, FOCAD, RPL26L1, GTF2IP1, OR7E5P,
ZNF625, TONSL, CHCHD1, RPL24, ZNF784, BLOC1S5, KRT7, HPX, LIAS, H4C13, MYL6, POGZ, NR1H3, REXO1L1P, SERF1A, LIX1L, SDR39U1, FNBP1, HDAC4, CD151, ZNF571, TLCD5, LINC02913, LOC728470, DDX50,
SMN2, INTS4P1, GUSBP3, PRR15L, DTWD1, BMS1P2, SLC22A14, PCDHGA8, LRRC18, CKS2, RAB30, SLC30A6, LOC100132005, N4BP2L1, TMEM80, SELENOK, TMEM132D, ACACB, DUBR, TCN1, MAVS, FMO2, THUMPD2, E2F7, RPL10,
MAGEC3, UGT3A1, CREBRF, LIFR, H2BC8, H2AC15, SFTPB, TRIM15, LINC02716, HINT2, SUGCT, ZNF614, SMU1, MIR17HG, FRS2, ZNF816, KRT13, OR10G4, HAUS4, LOC100129917, ZNF626, GJB6, SMYD4, ATAD3B, FAF2,
TAS2R4, HILPDA, SPACA5, XRCC4, TXNDC17, C12orf60, HGD, ANKRD49, BMS1P20, CSRP1, LTN1, ZNF441, COPA, SLC2A8, CFHR5, LOC100131785, FMO4, MALAT1, KIAA1958, ZSCAN12P1, IL22RA1, RPS27A, SCT, OTOS, PPFIA1,
LY6G5B, GPR173, H2AC12, SERF1B, ENY2, COLQ, TFAM, TYR, TTC16, CYP27B1, TMTC3, FOXN3-AS1, TTC14, LINC02249, HYMAI, GNPDA2, ADNP, ZNF20, HAUS2, RDM1, ACSF3, ATP5MJ, CD274, PTX3, RGR,
POU2F3, ZSCAN26, TMEM33, ZNF22, CAPN9, ZNF491, OTC, SNRPEP4, ZNF180, BACH1, MPDU1, ERCC6L, EEF1DP3, RETNLB, FAM151A, CRIPT, TPT1, TBC1D22A-AS1, TCL1B, EVA1C, TMEM134, CCDC88C, GPR135, HNRNPUL2, PFDN5,
PDCD10, MRPS33, PARL, C9orf153, ZNF662, GCNT4, H2AC25, ZFY, FAAP20, LOC100129492, KRT8P45, H2AC17, LOC642929, ZKSCAN8P1, EGF, IRF2BPL, AEBP2, ALPI, BBS4, ZNF404, SAMD13, COQ5, LINC01521, FOXI1, ZNF256,
IGFBPL1, TMBIM1, TTTY6B, UBAC2, PTPRZ1, CDCA8, IREB2, MYBL1, LURAP1, ZNF573, AKT1S1, ETFRF1, SCRT1, USHBP1, CEP57L1, UNC45B, ZNF567, ZNF273, ELMOD2, NEUROG2, FAM111B, POLN, PEA15, RPA3, PANX2,
RNF151, ZNF32, GRXCR2, GPALPP1, LINC01233, RMND1, ORC6, RPL17P50, PCBD2, SRRM2, TRAF1, CLDND2, STX16, H2BC4, KCNAB2, RPL37, RPL36A, NHLH1, CEP152, HAPLN3, UPK3A, LINC00174, ZNF468, RPS25, BAIAP2L1,
ABHD4, CD226, GABRR3, ESF1, H2AC1, LOC90834, MRPL50, CEP20, TRIM59, RPL10L, ERVW-1, CCDC144A, NXT2, BTN2A1, MLH3, PPIL4, SMIM12, CELA1, NOSIP, SRSF2, NTN5, ZNF486, TMLHE, ZNF555, C9orf43,
KRT71, PDCL3, OR4K1, TRIM13, RLN1, NAT1, CIMIP2C, GALNT15, CRLS1, RPL13AP20, TEKT4, PIK3C2A, LINC01089, USP38, FBXO24, MGC70870, TPT1-AS1, DHFR2, TMEM154, TOGARAM1, ZNF322P1, VPS39, DNAJC16, DEPDC1B, KRABD5,
FABP5P3, SLF1, BAGE4, FIS1, SLC35F5, LRP6, SPC24, ZNF260, VPS37D, NOTCH4, TEP1, TMEM164, MIAT, USP30, FPGT, TP53TG1, H4C2, BIRC6, ASAP3, POLR2K, FOXN2, IRF2BP1, SMAD5-AS1, WBP11, HBG2,
H3-3A, RBP2, TMEM47, TBX19, GCG, NFE2L2, COX6C, FGGY, TXNIP, CNOT6, H2BC10, MON2, LOC284648, GCFC2, CLSPN, ELK4, CPAP, MINDY1, NFYC-AS1, H2BC5, MRPL15, PLA2G2C, H3C4, NNAT, CREB1,
GRAMD1C, KIAA1614, TRIP11, OFD1, MRPL13, ZNF407, ZPBP2, PPIL3, NAP1L1, COA1, H4C1, CR1, OR7E36P, SETBP1, RPL10P1, CEP85L, KIAA0319L, PCDHGB5, PIK3AP1, TUBA1B, TMPRSS15, SEC14L3, PRTFDC1, LOC100131482, PAG1,
MRPL53, MIR9-1HG, ICE2, RAD51B, PRSS33, HSBP1, IFI27L2, ZDHHC15, OR7E156P, PPP1R12B, CCDC121, LIPT2, ACTL9, TTC23, TXLNG, PPP1R12A, CCDC138, TTLL13, SLC9B1P1, PNISR, RBBP6, C1QTNF8, NOC3L, PPM1D, RPL31,
STX2, CENPK, BTF3L4, CENPE, KRI1, SLC1A7, BIN3-IT1, MNX1, H3C7, CD300LD-AS1, GSTO2, MIER1, HLTF, PAFAH2, KCNH7, TMEM245, MDH1B, GALK1, CIMIP5, CARHSP1, KRTAP25-1, ZNF451, COMMD6, FKBP7, HFE,
CLMB, HEBP1, OR1D5, FGF23, SLC39A11, STRADA, H3C8, ACADSB, CHURC1, STON2, C19orf67, ZC3H11A, MOCOS, LIN9, PIN4, RPL37A, BLTP1, MIR100HG, KNL1, GATA2, RIOX1, H4C4, RBM27, HSPE1, TNPO1,
CYLC2, PHF20, MOB1B, ZNF611, MUC17, ZNF195, LARP4, KDM7A, CAPS2, THRAP3, EPN3, CBX1, SUDS3, CCNK, ZNF597, RPL23, VKORC1, COASY, TCEAL9, LINC00977, GKN2, ZNF221, GNAT1, MAPT-AS1, TTPA,
PFN4, TEX29, SKA3, LOC389199, EAF1, NMD3, DCAF13P3, ATP5ME, EIF2B3, SPATA31H1, SRRM5, CCDC174, STAG3L2, SGO1, C8orf76, MDM2, NSMCE2, CYP1A2, RPS10, METTL25B, CD69, SGCE, CKAP2L, CGB2, SDCBP,
ZNF287, NACAD, FMO5, CDK13, RAD23B, TMEM63A, TTLL5, ZNF280C, FRMD4B, OMD, TMED9, IL17RC, H2BC12, GMCL2, H2BC26, LOC729859, ADCY7, TCEAL8, MRPL46, PCDHGB7, RAB17, DIP2B, WHAMM, PHF6, SFT2D3,
ZNF606, WBP1, HSD17B1, SLC9B1, PUM2, FABP5, ZNF569, RECQL5, GBP7, EPHB4, CRTC3, MIR99AHG, BAHCC1, H2AC8, WDR55, EDC3, KCNE4, KANSL1, ELAVL2, MRPL17, PDXDC1, TEX26, PREX1, CDCA5, RTF2,
PRC1, CTBP2, UQCRB, MMP15, CNGA3, H1-4, COX16, GOLGA6L1, LRP8, TMEM132B, XIRP1, F2RL1, OR51A7, RBM28, RPL13A, LIF, MYNN, PAGR1, FUT9, RPL39, PIMREG, HMG20B, GSTZ1, TOB2P1, BBIP1,
TEX19, SESN3, AVIL, DYNC2I2, LCN9, TAF1B, RPS17, DCPH1, SYNPO2L, CEP89, LINC02880, OXLD1, MASTL, RPS7, VMA21, MCRIP1, ZXDC, POC5, SPATA22, KRTAP4-2, IFNA16, H2AB1, LOC100270746, ITGA7, HEMK2,
CSTA, PRP4K, MRM2, PHC3, PBX2, MAP4K5, H2BC3, XAGE3, MNAT1, CASP8AP2, GUSBP2, ADH4, CLUHP3, SMIM20, LRRC37A4P, LILRB2, PHF21A, MIX23, C11orf86, C18orf32, LEMD3, PPM1K, TMEM31, TXLNGY, CETN3,
FOXM1, DSC3, NAALADL2, APEX2, UQCRBP1, ESCO2, HIBCH, CKS1BP6, RPS24, APOBEC3G, EFHC2, LOC100288560, C11orf65, RPL21, ZNF14, COA5, ACVR2B, ACER1, AMT, PTH2R, ZNF10, COL19A1, RPS6KB2, MYL12A, CCDC141,
CWF19L1, VEPH1, SSR2, LCE1F, SNRPD1, LOC114224, NIFK, PAICS, THAP2, TP53TG5, TMEM170A, GATA5, CCDC7, ATG4C, TMEM263, GGACT, ZFX, ZNF267, LINC01205, CHRDL1, LINC00515, HMMR, MLLT3, MYH4, FAN1,
CENPN, PHIP, LOC100288315, ZNF704, AKR1D1, RPL3, TTYH2, HADHA, SRBD1, BLOC1S1, PTGER1, STEAP4, LAPTM4A, GEN1, CHD3, SDC2, ECE1, LOC100128108, FBXW12, SDCBP2, BRIP1, H2BC17, LOC730268, RIBC2, ZFP3,
DDO, ENPP6, POM121L1P, XPC, SMG5, VPS26C, LOC440181, RO60, AZGP1, CFAP107, OGA, NSMAF, NUSAP1, TP53I13, NEK11, ITGAM, AKAP8, FAM13A, RPL36AL, GPX3, KDM3A, NOL10, LYLDT1, PRKG1, KATNBL1,
TRAF3IP2-AS1, ADH5, CCDC152, EEA1, IFT25, MREG, ZNF275, TTYH3, SLC30A7, LRRC42, MGC72080, CD82, WHR1B, ERCC6L2, LIN54, MND1, SKOR1, SPEM2, TCHP, OTUD4, DNPEP, UQCC3, BOD1L1, LOC339803, GMFB,
H2BC9, CEP250, PHF5A, H2BC14, BCL7C, MYMK, ANKK1, CKLF, MXI1, MOXD1, OR7E24, KDM5A, H2AC20, GALM, PRPF40A, ATP7B, USP53, RTRAF, MRPL42P5, LOC389033, SFRP1, ZNF17, ING3, ZBTB7B, TMEM235,
PGAP1, SPMIP3, PLPP5, TMEM267, HAPLN1, SORBS1, CIBAR2, ZMAT1, PPIG, NUDT17, SPRING1, U2SURP, ACSBG1, NKAPP1, STK17B, LATS1, MRPL35, NSL1, H4C12, MDFI, RLN2, CACNG6, NEDD9, ARFIP1, SCRG1,
PSMG4, H4C9, YIPF2, SLC1A2, FAM201B, ZNF253, SP4, MTAP, LOC646626, SLC25A53, PBLD, PRSS53, ZNF24, ZBED5, EMG1, GTF2A1, CFLAR, CHST4, MSI1, CDKN3, ACY1, MSI2, GP5, RAB8A, TMEM223,
NDUFA6, RAD50, RNF180, CBFA2T2, NDUFB4, NPAT, INTU, MTARC2, SLC25A18, H4C14, UCK1, KLHL20, OCSTAMP, SPECC1, BHMT, ZBTB12, SLC16A9, FAM25C, SECISBP2L, METRN, TRMT10B, RPS15, KANSL1-AS1, ATAD2B, KIN,
GTPBP10, DPY19L4, MAS1, LENG1, FABP1, TTTY14, TNKS, LBP, SF1, SRSF10, KISS1R, LIMS3, SMIM30, H2BC6, PRAME, LOC390705, ZSCAN10, CD58, BBS10, ENO4, D2HGDH, BMS1P1, MIPOL1, ZC2HC1B, LOC100294391,
BTN2A2, UQCRQ, SSR1, OTUD7B, TAOK1, RBBP4, H3-4, CLDN8, DEPDC1, HMGA2, HAUS1, SLC15A4, GNL3, ZNF416, TNK1, CYS1, KIAA1328, SINHCAF, GALNT4, ZFR, ZBED8, KCNRG, RRP1, H4C11, TIMM10B,
THAP10, H2BC7, PPWD1, SLC12A2, GOLGA8A, AMBN, C3orf36, TTK, TCIM, ATF7, MOB1A, ZSWIM9, H3C6, UFSP1, KMT2E, LOC493754, CENPQ, SNX13, ERICH4, MUC12, KGD4, PLAG1, ZNF492, CYP7B1, KLRB1,
ZNF436-AS1, PKDREJ, MTMR8, PIK3R5, ZNF160, VRK3, NDUFA7, CASQ1, SCAMP2, MMS22L, RNASEH2C, CTH, LOC646050, SLC37A3, RIPOR1, H3C12, MTFR2, GUSBP11, GNGT1, HAUS5, PSTPIP2, MGC16142, FOXN4, DNAH14, CCDC149,
PHF20L1, IRAK3, ADRA1A, ZNF700, DEK, ZNF493, CCNE2, ZBTB24, H2BC13, DKKL1, BMX, KCNJ10, ZNF324, TNPO2, HPS5, TRIM63, KRTAP9-2, NUP214, HNRNPU, H2AC7, H2AB2, ACSM5, KRTAP1-4, UBE2CP4, TCAIM,
TM4SF4, GSTM2P1, THOC2, ASPM, CNPY4, ZNF280D, DEPDC4, PEAK1, C15orf61, RIPK1, SLCO1A2, TEF, CFAP221, SLCO4C1, H2AZ1, UGT8, ADPRS, ALDH3B1, PLCB4, CMC1, GPR137C, LCE2C, MOB2, VAX2, CCDC88B,
TFPI, TOP1P2, NFYB, PTTG1IP, TMEM254, NRG1, TRAPPC2B, SMA4, ABHD3, LLPH, KIF6, TMEM213, DYRK1B, IQGAP2, HEXA-AS1, TMEM216, NFE2L1, RABGAP1, SLC15A2, LOC389831, FLJ37201, KIF11, KDM6A, AMER2, AGR3,
TBXT, HMGB1P1, RPL19, LSM3, H4C6, INO80C, HACE1, BCOR, ZNF790, DPH5, SCARB2, PACSIN3, RPS9, SLC26A2, ELF2, PRY2, RNGTT, NCOR1P1, ANKRD40, MEGF10, DOCK8, APOBEC3B, LINC00896, SUCLG2, ZNF593,
LOC441722, KRTAP19-6, DRC5, E2F6, KIF20B, ORC2, LGALS13, KXD1, MIS18BP1, LINC01249, H3C1, RASGEF1B, CDH20, RPS21, RIPOR3, AQP7, SRP14, DPY19L1, H3C3, LINC00545, RAB3GAP2, POLR2H, MAD2L1, NDUFA2, GADD45G,
GPC6, NCKAP1, DAAM2, MAB21L4, GINS4, IFNA4, LINC01551, N4BP2, NANOG, KIRREL3-AS3, GRID2, RHOXF1, POMGNT1, EMC2, MCL1, KRTAP23-1, ZNF566, CICP26, MOB4, ARL6IP6, STAG2, NEMP2, PELI2, CTPS2, SLC25A5,
TMEM139, OAF, ADAR, LOC100287825, TMEM145, MED31, CFAP410, PKMYT1, RPL13AP3, ST8SIA4, CTBS, ZNF688, AMBP, LOC100133150, USP36, HMBOX1, ZNF84, TOB1, INSC, TRIM45, RASGRP1, NR2F1, PALM3, IFT81, DDX17,
PYCR1, TMEM260, JMJD1C, SMIM10, CCDC66, GATA4, XIST, RPS14, SNRPE, USP47, RPAP2, GSTM2, CFAP58, SDC4, ITGB8, CCDC144NL, MED21, FKBP14, TGIF1, FGFR2, TASOR, SAMD4A, MYEF2, SDHAF4, SLC6A3,
CFHR1, LCN8, ALPK3, ZNF561, TP53INP1, H1-2, MESP2, KHDC1L, PREX2, IFI27L1, FTCDNL1, PLAGL1, PDLIM3, GK5, LOC440180, TMPO, FANCD2, MED12L, ERC2-IT1, GALNT16, G3BP1, IGDCC3, PDGFD, PGM2, C6orf120,
RNF216P1, DNAJC19, FHDC1, RCN2, PLD2, RAD54B, MTHFD2L, CBX3, NRIP1, TAF7L, ZNF696, LINC00597, ARL14EP, TMEM141, RBM22, CCS, LMAN2, ADGRG6, ALPK2, RTKN2, FUNDC2, LRRC46, SOAT1, RANGRF, GCA,
CLIC1, ZXDB, PDCL2, MRE11, RPL30, RNASE4, RPL11, SYF2, UNC5D, C19orf44, CCDC185, CYP20A1, GAS2L2, FAM117B, OR10A4, NDUFB7, H1-1, DOCK11, C2CD3, XDH, BCAS4, SMG6, DRC1, BDH2, SNHG1,
NCBP1, NUTM1, MDK, ROBO3, TEFM, DVL2, C22orf15, TIA1, RGL2, LOC283588, PGAP2, ANKRD52, GPR179, MIR663AHG, ITGAV, CCNB2, ZNF776, POLI, THAP7, GPRC5A, PPP1R17, BARX1, TM2D1, LOC649330, VCX3A,
HOPX, IGHMBP2, TGFB1I1, OR2T27, MAPKAPK2, USP27X-DT, ACTRT1, SNX30, SURF1, SFR1, TOP2A, GSTP1, VSTM5, ADGB, C9orf72, UCP2, ITGA10, PLA2G2D, YAE1, COX7B, IGSF9, APOBEC3F, PRLH, CCER2, PLK4,
ZDHHC20, RBMY1A3P, ZNF433, ZNF507, SMARCAD1, ZNF83, NAPEPLD, INPP5E, ZPBP, MED26, OR7C2, NR2C1, MDFIC, SLC2A4, SLC5A12, CFAP300, RPL21P44, CRYL1, EPM2AIP1, TAPBP, HJV, TMIE, KIF15, L3HYPDH, MED11,
MFSD2B, NAP1L4, AFAP1-AS1, CCNT1, NT5C, CPO, LRRC70, ASPH, ASH1L, C19orf48P, ZNF701, CCL17, SLC35D4, VPS29, OR2A1, TBCK, CSKMT, C20orf181, ECH1, C2orf68, C9orf50, MXRA8, ILF3-DT, H3C2, KCNN3,
TAS2R9, IL37, PRR11, TRIM43, KMT2A, LOC645195, UVSSA, CRTC2, FOXN1, MYBBP1A, FADD, OPLAH, SLC8A1, VCX, POFUT3, PHYKPL, GPR20, TMEM217, LOC100289060, NTMT2, KIF18A, PCLAF, MYO6, LCE2D, SLC71A2,
PLA2G4D, IL33, OR1A1, MGAT1, PON1, DHX15, ZNF274, OR52H1, P3H3, BDP1, RIGI, MPC2, CHST12, TEN1, H4C7, UBA2, TLCD3A, VMAC, OR8B8, ACTN1, FFAR4, CTAGE15, PRKD3, DNAJC24, DSN1,
CASKIN2, PHYHD1, XAGE2, HROB, TKTL1, ANKS6, AKAP7, LOC100288860, CRYZ, PBK, ZFC3H1, ZNF37BP, VPS37B, TMEM129, ANKRD35, INPP1, ARHGAP29
